Organism: Macaca mulatta
Source: Gene Ontology annotations
Aspect: biological process
Evidence codes: IEA electronic annotation

Genes annotated directly (1):
- HTR2C (5-hydroxytryptamine receptor 2C): involved in, IEA

Further genes annotated to more specific terms (54):
- TPPP (tubulin polymerization promoting protein)
- OPRPN (opiorphin prepropeptide)
- FMR1 (Fragile X messenger ribonucleoprotein 1)
- TMEM108 (transmembrane protein 108)
- CBLN1 (cerebellin 1 precursor)
- MAPK8IP2 (mitogen-activated protein kinase 8 interacting protein 2)
- MRGPRX1 (MAS-related GPR, member X1)
- TNFRSF1B (TNF receptor superfamily member 1B)
- RNF10 (ring finger protein 10)
- FABP5 (fatty acid binding protein 5)
- CDK18 (cyclin dependent kinase 18)
- CARTPT (CART prepropeptide)
- HCRT (hypocretin neuropeptide precursor)
- ACP3 (acid phosphatase 3)
- TNFRSF21 (TNF receptor superfamily member 21)
- LRRK2 (leucine rich repeat kinase 2)
- NLGN1 (neuroligin 1)
- UNC80 (unc-80 homolog, NALCN channel complex subunit)
- CCL3 (chemokine (C-C motif) ligand 3)
- STX1A (syntaxin 1A)
- CHRNA7 (cholinergic receptor nicotinic alpha 7 subunit)
- GPR171 (G protein-coupled receptor 171)
- GLRA1 (glycine receptor alpha 1)
- APP (amyloid beta precursor protein)
- ZFHX2 (zinc finger homeobox 2)
- ITGAD (integrin subunit alpha D)
- ADORA1 (adenosine A1 receptor)
- IGF1 (insulin like growth factor 1)
- TMEM25 (transmembrane protein 25)
- CUX2 (cut like homeobox 2)
- SMR3A (submaxillary gland androgen regulated protein 3A)
- TMEM100 (transmembrane protein 100)
- NALF1 (NALCN channel auxiliary factor 1)
- NPY2R (neuropeptide Y receptor Y2)
- NLGN4X (neuroligin 4 X-linked)
- ATPSCKMT (ATP synthase c subunit lysine N-methyltransferase)
- GRM1 (glutamate metabotropic receptor 1)
- WNT7A (Wnt family member 7A)
- PIRT (phosphoinositide interacting regulator of transient receptor potential channels)
- TENM4 (teneurin transmembrane protein 4)
- SHANK1 (SH3 and multiple ankyrin repeat domains 1)
- FGF12 (fibroblast growth factor 12)
- MGLL (monoglyceride lipase)
- SMR3B (submaxillary gland androgen regulated protein 3B)
- ADRB2 (adrenoceptor beta 2)
- CST7 (cystatin F)
- GBA1 (glucosylceramidase beta 1)
- NLGN2 (neuroligin 2)
- SHANK3 (SH3 and multiple ankyrin repeat domains 3)
- EGR2 (early growth response 2)
- STX1B (syntaxin 1B)
- NALCN (sodium leak channel, non-selective)
- RELN (reelin)
- TMEM98 (transmembrane protein 98)

GO term: regulation of nervous system process
Any process that modulates the frequency, rate or extent of a neurophysiological process, an organ system process carried out by any of the organs or tissues of the nervous system.
Identifier: GO:0031644
Synonyms: regulation of neurological process; regulation of neurological system process; regulation of neurophysiological process
Parent terms: is a regulation of system process
Regulates: regulates nervous system process
Child terms with annotated genes: negative regulation of nervous system process (5); positive regulation of nervous system process (14); regulation of sensory perception (15); regulation of transmission of nerve impulse (10); modulation of excitatory postsynaptic potential (18); modulation of inhibitory postsynaptic potential (1)
